Organism: Homo sapiens
Source: HumanCyc, ConsensusPathDB

Genes (6):
- TALDO1 (transaldolase 1)
- RPIA (ribose 5-phosphate isomerase A)
- TKTL1 (transketolase like 1)
- TKT (transketolase)
- TKTL2 (transketolase like 2)
- RPE (ribulose-5-phosphate-3-epimerase)

Pathway: pentose phosphate pathway (non-oxidative branch)
